# receptor clustering

Organism: Gallus gallus
Source: Gene Ontology annotations
Aspect: biological process
Evidence codes: IBA biological aspect of ancestor; IDA direct assay; IEA electronic annotation; ISS sequence or structural similarity

The receptor metabolic process that results in grouping of a set of receptors at a cellular location, often to amplify the sensitivity of a signaling response.

Genes annotated directly (1):
- AGRN (agrin): involved in, IDA PMID:8607994; IEA; ISS; IBA

Genes annotated directly: involved in, IEA (4):
LOC107049666, ITGB2, ITGB1BP1, ITGA4

Genes annotated directly: involved in, IBA (6):
- DLG1 (discs large MAGUK scaffold protein 1)
- DLG2 (discs large MAGUK scaffold protein 2)
- DLG3 (discs large MAGUK scaffold protein 3)
- LRRC7 (leucine rich repeat containing 7)
- PICK1 (protein interacting with PRKCA 1)
- SCRIB (scribble planar cell polarity protein)

Further genes annotated to more specific terms (7):
CDH2, GPHN, LHFPL4, LRP4, MUSK, RAPSN, RELN

Identifier: GO:0043113
Parent terms: is a protein localization to membrane
Child terms with annotated genes: skeletal muscle acetylcholine-gated channel clustering (4); neurotransmitter-gated ion channel clustering (3); neuroligin clustering involved in postsynaptic membrane assembly (1)
